Set: NCIH2052_PLEURA
Species: Homo sapiens
Database: Harmonizome dataset CCLE Cell Line Proteomics
Description: Pleural Mesothelioma, Sarcomatoid Type cell line (Cancer Cell Line Encyclopedia)
Link: https://depmap.org/portal/cell_line/NCIH2052_PLEURA
Set type: cell line
Association: gene-cell line associations by differential expression of genes across cell lines
Measurement: protein expression by mass spectrometry

Genes (312):
GGT1 GINS3 CDKN1B RNF41 SCAPER SSBP2 CEP97 GPATCH4 CLN5 ARID3A TMEM62 TCEAL1 OSGEP EPCAM TFPI2 BLOC1S6 CDC23 ARPC5 CHTF8 STAT5A SDR39U1 TMUB2 OCRL UBTD1 CEBPA
SYNGR1 AKAP11 CDH3 VMP1 NSUN7 POLG HLA-DPA1 RPS6KA1 ZNF410 MAK16 ZNF597 GBP4 MAP1LC3B2 MCM6 KPTN CADM4 MCM8 ENTPD5 IGFN1 C14orf119 ALPL CBX1 PTGS2 FEZ2 PARL
STK26 SCAMP2 MPST EBF4 MRGBP LGMN RC3H2 PARP2 TMEM167A DDX5 TUBE1 MAGEA4 CBX6 DHFR GSTO1 MRPS18A NUP155 MBOAT1 CNOT6L RPAIN PRKAA1 NPM3 PTPA MLLT10 TUBGCP4
TRIM13 DUSP23 SLC25A40 HAUS8 CMIP PLEK MBD3 MUC4 SLC35B2 PMF1-BGLAP CDC40 EML4 THAP12 EPS15 ESCO2 TRIR GAA CCDC50 SYT1 GOLGA1 ADD2 MAGOHB AXIN1 LRRC1 MICA
GPX4 TMCC1 CXXC5 FKBP9 METTL26 WDR62 LARP1 ILF2 ANKRD39 TXNL4A MNT SMARCAL1 ARID4A APOBR GRPEL2 ATXN2 TMEM102 CHD2 IFT38 ZNF445 TMEM201 FERRY3 RNF166 WNT5A CEP170
DHX32 CLPX ECT2 PLTP WDR19 XRCC1 EBNA1BP2 MTF2 MBD1 SSH1 ITFG2 JDP2 PICALM CXCR4 MYC MAP2K7 TCF7L2 UFC1 ID1 CLCN3 PURA BUD23 GLE1 ITGB3 PAX8
TJP3 RALGAPA2 PRRC2B MCM5 NSDHL TRA2A CD38 HKDC1 TRIP6 EPHB4 PPP6R3 TNFRSF10A NR2C2 CSNK1G3 COL12A1 MORC3 PSMA2 XPO5 KRT6A HCFC2 PPA1 MDN1 AKAP17A NR2C1 CFAP20
EDRF1 ITPR2 CARS2 EDEM3 SFSWAP SP110 DHRS11 RGS14 PGRMC1 STON2 SERPINB6 CPEB3 NUDT12 RAB15 FBXW7 NOTCH3 TOPBP1 GLB1L2 OTUD3 MAU2 WDR43 SERGEF PEX3 CWF19L1 HSD17B8
WWTR1 SLC1A3 SLMAP HPCAL4 MZT2A REST RER1 RANGAP1 ARF3 STIM1 ATXN2L GALNT14 TMEM237 TMT1A HNRNPR NUP62 DLAT GLDC PEX5 AP5M1 AFP E4F1 LSM6 MRPL34 FIGNL1
DLG5 ZCCHC24 ENPP1 MDC1 C2orf76 UQCR10 DERL2 ULBP1 RFX5 MAPRE3 CLDN3 COX4I1 PPIL1 LYRM2 RGS3 EHBP1L1 SRPX SNAPC2 MLEC RPS10 CCDC25 SMARCB1 SBF1 RPL35A RAB3B
RAB11FIP4 TRAPPC2L SEPTIN6 RUVBL2 NES CRYZ JAK3 PATZ1 AGPS ERICH5 ABL1 CALD1 CTCF MRPL45 SP2 CYCS OTUD7A C2CD3 CTNND1 SLC38A10 CPT1C CDK2 RBM22 PSMD12 CLIP2
MPHOSPH8 DTYMK SMDT1 MACF1 VKORC1L1 DCDC1 CHFR CSNK2A1 LAMA3 CNTN1 ANP32B HGD PHC3 TRAFD1 LCP1 LAMA2 PADI3 MED11 NUP37 RSRC1 EXOC7 ARHGAP26 TK1 KMT2A WDSUB1
TMEM45B PALS1 PELO VCAM1 C1orf52 ARG2 ADK NSL1 EXOC6 AMPD2 TM9SF1 GALNT7
